Organism: Caenorhabditis elegans
Source: WormEnrichr library InterPro Domains 2019
Set type: genes whose proteins contain a domain or belong to a family

Genes (16):
gcy-37, gcy-33, gcy-13, gcy-14, gcy-36, gcy-34, gcy-6, gcy-22, gcy-20, gcy-31, gcy-2, gcy-17, gcy-35, gcy-1, gcy-7, gcy-32

Gene set: Haem NO binding associated
